Acth Deficiency, Isolated
Homo sapiens, Harmonizome dataset DisGeNET Gene-Disease Associations

Link: https://www.disgenet.org/browser/0/1/0/C0271583
Set type: disease
Association: gene-disease associations curated from genetic association studies
Measurement: genetic association by data aggregation from genome-wide association and other genetic association studies

Genes (10):
HLA-C, CRH, SERPINA6, TBX19, CHRNA4, SLC20A1, NFKB2, POU1F1, RPE65, POMC
